# magnesium ion transmembrane transporter activity

Organism: Homo sapiens
Source: miEAA, miRPathDB GO Molecular function mature

microRNAs (1):
hsa-miR-205-5p
